phenylalanine transport
Saccharomyces cerevisiae S288C, Gene Ontology annotations

The directed movement of phenylalanine, 2-amino-3-phenylpropanoic acid, into, out of or within a cell, or between cells, by means of some agent such as a transporter or pore.

Identifier: GO:0015823
Parent terms: is a carboxylic acid transport; is a nitrogen compound transport
Aspect: biological process
Evidence codes: IEA electronic annotation

Genes annotated directly (3):
- GAP1 (amino acid permease GAP1): involved in, IEA
- BAP2 (branched-chain amino acid permease BAP2): involved in, IEA
- AGP1 (amino acid transporter AGP1): involved in, IEA
